GO term: autophagosome-endosome fusion
Species: Bos taurus
Database: Gene Ontology annotations
Description: The process in which an autophagosome fuses with an endosome to create an intermediate autophagic organelle called amphisome.
Identifier: GO:0061910
Parent terms: is a vesicle fusion; part of macroautophagy
Aspect: biological process
Evidence codes: IBA biological aspect of ancestor

Genes annotated directly (1):
- RUBCNL (rubicon like autophagy enhancer): involved in, IBA
